GO term: acetylcholine uptake
Species: Homo sapiens
Database: Gene Ontology annotations
Description: The directed movement of acetylcholine into a cell, typically presynaptic neurons or glial cells. Acetylcholine is a major neurotransmitter and neuromodulator both in the central and peripheral nervous systems. It also acts as a paracrine signal in various non-neural tissues.
Identifier: GO:0051630
Synonyms: acetylcholine import
Parent terms: is a acetylcholine transport
Aspect: biological process
Evidence codes: IDA direct assay; IEA electronic annotation

Genes annotated directly (2):
- SLC22A4 (solute carrier family 22 member 4): involved in, IEA
- SLC18A3 (solute carrier family 18 member A3): involved in, IDA PMID:20225888; IDA PMID:25355561; IDA PMID:8910293
